Atg12 transferase activity
Danio rerio, Gene Ontology annotations

Catalysis of the transfer of ATG12 from one protein to another via the reaction X-ATG12 + Y = Y-ATG12 + X, where both X-ATG12 and Y-ATG12 are covalent linkages.

Identifier: GO:0019777
Parent terms: is a ubiquitin-like protein transferase activity
Aspect: molecular function
Evidence codes: ISS sequence or structural similarity

Genes annotated directly (1):
- atg3 (autophagy related 3): enables, ISS
